Disease: Mixed oligoastrocytoma
Species: Homo sapiens
Database: DisGeNET, curated associations
UMLS: C0547065
Class: Neoplastic Process

Associated genes (25):
- ACVR1 (activin A receptor type 1): score 0.30; CTD; 1 papers
- AR (androgen receptor): score 0.30; CTD; 1 papers
- BRAF (B-Raf proto-oncogene, serine/threonine kinase): score 0.30; CTD; 1 papers
- ESR1 (estrogen receptor 1): score 0.30; CTD; 1 papers
- ESR2 (estrogen receptor 2): score 0.30; CTD; 1 papers
- FGFR1 (fibroblast growth factor receptor 1): score 0.30; CTD; 1 papers
- HGF (hepatocyte growth factor): score 0.30; CTD; 1 papers
- HIF1A (hypoxia inducible factor 1 subunit alpha): score 0.30; CTD; 1 papers
- KRAS (KRas proto-oncogene, GTPase): score 0.30; CTD; 1 papers
- MET (MET proto-oncogene, receptor tyrosine kinase): score 0.30; CTD; 1 papers
- MMP3 (matrix metallopeptidase 3): score 0.30; CTD; 1 papers
- MMP9 (matrix metallopeptidase 9): score 0.30; CTD; 1 papers
- NF1 (neurofibromin 1): score 0.30; CTD; 2 papers
- NOTCH1 (notch receptor 1): score 0.30; CTD; 1 papers
- NOTCH2 (notch receptor 2): score 0.30; CTD; 1 papers
- NTRK2 (neurotrophic receptor tyrosine kinase 2): score 0.30; CTD; 1 papers
- PTPN11 (protein tyrosine phosphatase non-receptor type 11): score 0.30; CTD; 1 papers
- NCOA3 (nuclear receptor coactivator 3): score 0.30; CTD; 1 papers
- LATS1 (large tumor suppressor kinase 1): score 0.30; CTD; 1 papers
- NDRG1 (N-myc downstream regulated 1): score 0.30; CTD; 1 papers
- DLL3 (delta like canonical Notch ligand 3): score 0.30; CTD; 1 papers
- HEY1 (hes related family bHLH transcription factor with YRPW motif 1): score 0.30; CTD; 1 papers
- HEY2 (hes related family bHLH transcription factor with YRPW motif 2): score 0.30; CTD; 1 papers
- LATS2 (large tumor suppressor kinase 2): score 0.30; CTD; 1 papers
- KIAA1549 (KIAA1549): score 0.30; CTD; 1 papers
